# regulation of insulin secretion (GO:0050796)

Organism: Danio rerio
Source: FishEnrichr library GO Biological Process GeneRIF Predicted zscore
Set type: genes predicted for the term from their co-expression with genes already linked to it

Genes (79):
rbm24a havcr1 pdx1 mif sox21a pax2a msrb3 hint2 atoh1a mmp11a itga8 fscn2b mpeg1.1 hes1 bmp2a rgs2 inpp5d aldh1a3 pcsk5a cybb ahr2 gadd45aa dlx3b entpd1 uqcrb
klf6a tnfrsf1a adgrg6 irf8 kremen1 twist3 spi1b snx5 fzd2 kcng4b enpp1 and2 s100s rpl36 jdp2b xbp1 mboat4 pax6b cnbpb gfi1aa egr2b syk inhbb rpl22 atp2b1a
ndel1b cd2ap dlx5a grna lyn ppp3ca foxa2 slc17a8 fgf10b rpl22l1 ponzr1 ush1c and1 rps19 crabp2a rab1ab rgs4 myo6b tlr5a scinlb mnx1 gdf6a tmsb4x otol1a rangrf
vap ifi30a six1b gfi1ab
